Organism: Homo sapiens
Source: DisGeNET, all sources
Class: Disease or Syndrome

Score below 0.1, mostly text-mined (34):
- MEN1 (menin 1)
- EDNRA (endothelin receptor type A)
- ADRA1A (adrenoceptor alpha 1A)
- ADRA2B (adrenoceptor alpha 2B)
- CCND1 (cyclin D1)
- BRS3 (bombesin receptor subtype 3)
- CHGA (chromogranin A)
- ERG (ETS transcription factor ERG)
- ESR2 (estrogen receptor 2)
- GNAS (GNAS complex locus)
- GPR42 (G protein-coupled receptor 42)
- GYPE (glycophorin E (MNS blood group))
- HSP90AA1 (heat shock protein 90 alpha family class A member 1)
- MT-CO2 (mitochondrially encoded cytochrome c oxidase II)
- NF1 (neurofibromin 1)
- SERPINE1 (serpin family E member 1)
- PTGS2 (prostaglandin-endoperoxide synthase 2)
- SPINK1 (serine peptidase inhibitor Kazal type 1)
- SSTR4 (somatostatin receptor 4)
- FZD4 (frizzled class receptor 4)
- LPAR2 (lysophosphatidic acid receptor 2)
- CXCR6 (C-X-C motif chemokine receptor 6)
- LPAR3 (lysophosphatidic acid receptor 3)
- ACKR3 (atypical chemokine receptor 3)
- LGR6 (leucine rich repeat containing G protein-coupled receptor 6)
- MRGPRX3 (MAS related GPR family member X3)
- MRGPRX4 (MAS related GPR family member X4)
- GPR151 (G protein-coupled receptor 151)
- OXER1 (oxoeicosanoid receptor 1)
- GPRC6A (G protein-coupled receptor class C group 6 member A)
- MRGPRX1 (MAS related GPR family member X1)
- VN1R17P (vomeronasal 1 receptor 17 pseudogene)
- GPR166P (G protein-coupled receptor 166, pseudogene)
- MTCO2P12 (MT-CO2 pseudogene 12)

Disease: Skin endocrine disorder
UMLS: C0553665
